GO term: HMG box domain binding
Species: Bos taurus
Database: Gene Ontology annotations
Description: Binding to an HMG box domain, a protein domain that consists of three helices in an irregular array. HMG-box domains are found in one or more copies in HMG-box proteins, which form a large, diverse family involved in the regulation of DNA-dependent processes such as transcription, replication, and strand repair, all of which require the bending and unwinding of chromatin.
Identifier: GO:0071837
Parent terms: is a protein domain specific binding
Aspect: molecular function
Evidence codes: IEA electronic annotation

Genes annotated directly: enables, IEA (4):
ALX4, HOXA3, OLIG2, POU3F3
